neuron
Caenorhabditis briggsae, WormBase anatomy annotations

Major cell type of nervous tissue, specialized for transmission of information in the form of patterns of impulses.

Identifier: WBbt:0003679
Parent terms: is a Cell; part of nervous system
Child terms with annotated genes: lateral ganglion right neuron (2); lateral ganglion left neuron (2); interneuron (1); GABAergic neuron (1); sensory neuron (2); head neuron (2); somatic neuron (1); ciliated neuron (3); cholinergic neuron (1)

Genes expressed here (2):
- Cbr-hda-1 (Protein CBR-HDA-1): WBPaper00043890
- Cbr-lin-59 (Protein CBR-LIN-59): WBPaper00028524

Further genes annotated to more specific terms (4):
Cbr-pgp-13 Cbr-gcy-8 Cbr-unc-47 Cbr-gcy-18
